WAY-297880
Homo sapiens, Probes & Drugs

Targets (5):
- MAPT (microtubule associated protein tau): biochemical pActivity 4.75
- AMPC: biochemical pActivity 5.85
- KMT2A (lysine methyltransferase 2A): biochemical pActivity 4.6
- MEN1 (menin 1): biochemical pActivity 4.6
- RORC (RAR related orphan receptor C): biochemical pActivity 5.4
